GO term: renal sodium excretion
Species: Canis lupus familiaris
Database: Gene Ontology annotations
Description: The elimination of sodium ions from peritubular capillaries (or surrounding hemolymph in invertebrates) into the renal tubules to be incorporated subsequently into the urine.
Identifier: GO:0035812
Parent terms: is a renal tubular secretion; part of sodium ion homeostasis
Aspect: biological process
Evidence codes: IEA electronic annotation

Genes annotated directly (1):
- EDNRB (endothelin receptor type B): involved in, IEA
